Gene list: detection of chemical stimulus involved in sensory perception (GO:0050907)
Species: Caenorhabditis elegans
Database: WormEnrichr library Coexpression Predicted GO Biological Process 2018
Set type: genes predicted for the term from their co-expression with genes already linked to it

Genes (82):
- abt-6 (pseudo)
- acr-20 (AcetylCholine Receptor)
- apc-11 (Anaphase-promoting complex subunit 11)
- aptf-2 (Transcription factor aptf-2)
- asp-19 (Peptidase A1 domain-containing protein)
- C17A2.3 (N-acetylgalactosaminide beta-1,3-galactosyltransferase)
- cnc-1 (CaeNaCin (Caenorhabditis bacteriocin))
- cnc-5 (CaeNaCin (Caenorhabditis bacteriocin))
- F18E3.10 (Serpentine Receptor, class H)
- F20D6.9 (Histone H2A/H2B/H3 domain-containing protein)
- fkh-10 (Fork-head domain-containing protein)
- fox-1 (Sex determination protein fox-1)
- glct-5 (Galactosylgalactosylxylosylprotein 3-beta-glucuronosyltransferase)
- K08E4.2 (Glycolipid transfer protein domain-containing protein)
- mdf-2 (HORMA domain-containing protein;Mitotic spindle assembly checkpoint protein MAD2A)
- prps-1 (ribose-phosphate diphosphokinase)
- R09D1.13 (Protein kinase domain-containing protein)
- skr-10 (Skp1-related protein)
- skr-7 (Skp1-related protein)
- sqst-4 (ZZ-type domain-containing protein)
- sra-2 (Serpentine receptor class alpha-2)
- sra-34 (Serpentine receptor class alpha-34)
- sra-7 (Serpentine receptor class alpha-7)
- sra-8 (Serpentine receptor class alpha-8)
- sra-9 (Serpentine receptor class alpha-9)
- srg-36 (Serpentine receptor class gamma)
- srh-104 (Serpentine Receptor, class H)
- srh-111 (Serpentine Receptor, class T)
- srh-112 (Serpentine Receptor, class T)
- srh-115 (Serpentine Receptor, class H)
- srh-118 (Serpentine Receptor, class H)
- srh-122 (Serpentine Receptor, class H)
- srh-130 (Serpentine Receptor, class H)
- srh-139 (Serpentine Receptor, class H)
- srh-141 (Serpentine Receptor, class H)
- srh-146 (Serpentine Receptor, class H)
- srh-148 (Serpentine Receptor, class H)
- srh-154 (Serpentine Receptor, class H)
- srh-159 (Serpentine Receptor, class H)
- srh-169 (Serpentine Receptor, class H)
- srh-174 (Serpentine Receptor, class H)
- srh-178 (Serpentine Receptor, class H)
- srh-186 (Serpentine Receptor, class H)
- srh-187 (Serpentine Receptor, class T)
- srh-193 (Serpentine Receptor, class H)
- srh-203 (Serpentine Receptor, class H)
- srh-215 (Serpentine Receptor, class H)
- srh-223 (Serpentine Receptor, class H)
- srh-229 (Serpentine Receptor, class H)
- srh-231 (Serpentine Receptor, class H)
- srh-233 (Serpentine Receptor, class H)
- srh-235 (Serpentine Receptor, class H)
- srh-236 (Serpentine Receptor, class H)
- srh-239 (Serpentine Receptor, class H)
- srh-241 (Serpentine Receptor, class H)
- srh-243 (Serpentine Receptor, class H)
- srh-246 (Serpentine Receptor, class H)
- srh-25 (Serpentine Receptor, class H)
- srh-251 (Serpentine Receptor, class H)
- srh-255 (Serpentine Receptor, class H)
- srh-257 (Serpentine Receptor, class H)
- srh-266 (Serpentine Receptor, class H)
- srh-270 (Serpentine Receptor, class H)
- srh-272 (Serpentine Receptor, class H)
- srh-286 (Serpentine Receptor, class H)
- srh-288 (Serpentine Receptor, class H)
- srh-289 (Serpentine Receptor, class H)
- srh-290 (Serpentine Receptor, class H)
- srh-292 (Serpentine Receptor, class H)
- srh-293 (Serpentine Receptor, class H)
- srh-295 (Serpentine Receptor, class H)
- srh-299 (Serpentine Receptor, class H)
- srh-301 (Serpentine Receptor, class H)
- srh-304 (Serpentine Receptor, class H)
- srh-50 (Serpentine Receptor, class H)
- srh-56 (Serpentine Receptor, class H)
- srh-67 (Serpentine Receptor, class H)
- sup-36 (SUPpressor)
- T06C12.12 (Movement protein)
- taf-11.1 (Transcription initiation factor TFIID subunit 11)
- Y94A7B.11 (Reactive oxygen species modulator 1)
- ZK1053.7 (pseudo)
